MYEF2
Homo sapiens, miEAA, NPInter mature

microRNAs (16):
hsa-miR-548x-3p, hsa-miR-500a-3p, hsa-miR-1303, hsa-miR-607, hsa-miR-190b-5p, hsa-miR-4293, hsa-miR-634, hsa-miR-155-3p, hsa-miR-3180-3p, hsa-miR-338-3p, hsa-miR-766-3p, hsa-miR-922, hsa-miR-190a-5p, hsa-miR-125b-5p, hsa-miR-409-3p, hsa-miR-548c-3p
